# proline:proton symporter activity

Organism: Mus musculus
Source: Gene Ontology annotations
Aspect: molecular function
Evidence codes: IDA direct assay; IEA electronic annotation; ISO sequence orthology

Enables the transfer of a solute or solutes from one side of a membrane to the other according to the reaction: proline(out) + H+(out) = proline(in) + H+(in).

Genes annotated directly (2):
- Slc36a1 (solute carrier family 36 (proton/amino acid symporter), member 1): enables, ISO; IEA
- Slc36a2 (solute carrier family 36 (proton/amino acid symporter), member 2): enables, IDA PMID:12809675; ISO; IEA

Identifier: GO:0005297
Parent terms: is a amino acid:proton symporter activity; is a carboxylic acid transmembrane transporter activity
